Glutathione metabolism Mus musculus WP164
Mus musculus, Enrichr library WikiPathways 2016

Set type: genes taking part in a curated pathway
Resource: http://www.wikipathways.org/index.php/Download_Pathways

Genes (17):
Gss Gpx3 Gpx4 Gclm Gstm2 Ggt1 Gsr G6pdx Anpep Oplah Gstm1 Gpx2 Gclc Gpx1 Idh1 Gsta5 Ggt5
